subrhabdomeral cisterna
Drosophila melanogaster, Gene Ontology annotations

A membrane-bounded compartment that is found at the base of the rhabdomere and contains stored calcium, InsP3 receptors and smooth endoplasmic reticulum Ca2+-ATPase.

Identifier: GO:0016029
Synonyms: submicrovillar cisterna
Parent terms: is a endoplasmic reticulum subcompartment; is a smooth endoplasmic reticulum cisterna; part of rhabdomere
Aspect: cellular component
Evidence codes: IDA direct assay; NAS non-traceable author statement; TAS traceable author statement

Genes annotated directly (4):
- ninaE (neither inactivation nor afterpotential E): located in, IDA PMID:1838762
- Arr2 (Arrestin 2): located in, IDA PMID:20869596
- Xport-B (exit protein of rhodopsin and TRP B): located in, IDA PMID:26456832
- rdgB (retinal degeneration B): located in, NAS PMID:8601298; TAS PMID:9334340
